Organism: Caenorhabditis elegans
Source: WormEnrichr library Coexpression Predicted GO Molecular Function 2018
Set type: genes predicted for the term from their co-expression with genes already linked to it

Genes (154):
slcf-1, lgc-32, cri-2, tps-2, cyp-35B1, D2030.2, pbo-4, cyp-34A8, B0303.11, jun-1, bar-1, exc-15, vhp-1, ipgm-1, K07E3.4, acox-1.4, nkb-3, kgb-2, dlk-1, eppl-1, ugt-58, ugt-66, daf-22, klo-1, R08F11.1,
haf-4, ceeh-2, C26B9.5, asp-6, pept-3, ugt-12, Y47G6A.5, ZK550.6, Y70G10A.3, sulp-7, osm-11, abt-4, cyp-35C1, pgp-11, ctsa-1.2, F35F10.1, cyp-34A5, ges-1, F32H5.1, Y105C5A.24, catp-3, gob-1, F47E1.2, asp-4, ctsa-1.1,
cyp-34A9, kin-16, nhx-4, sek-4, saeg-1, best-5, sma-10, pmt-1, Y32F6A.5, zipt-2.1, ugt-41, pcp-1, fat-2, F22E12.1, fat-6, T20B3.1, nlp-40, gcp-2.1, acl-12, Y51B9A.9, trak-1, cpz-2, ctl-2, itr-1, cyp-33E2,
F25E2.3, nhr-8, asp-5, vha-6, asm-2, acl-7, gba-1, lin-18, R02F2.8, ugt-8, glt-1, fut-1, R09F10.1, ugt-21, Y32F6B.1, kcc-2, msi-1, Y4C6B.2, hmit-1.3, R11F4.1, cyp-33C7, asp-3, hpd-1, acox-1.6, zmp-3,
cyp-33C8, Y7A5A.1, tps-1, sulp-2, apy-1, ugt-2, argn-1, AC3.5, gst-36, ZK1290.5, ugt-22, ftn-1, slc-9B.2, F35C8.5, tax-6, C18B2.4, vem-1, klp-4, fat-3, fat-5, fard-1, dhs-3, ceeh-1, F56F10.1, C38H2.2,
sgk-1, tdo-2, fshr-1, lgmn-1, catp-1, kmo-1, cyp-33C9, ugt-17, spp-1, swt-6, got-1.2, C31H5.6, swt-1, Y32F6A.4, pgp-3, cest-26, gcst-1, csq-1, clp-4, cah-4, best-14, R07E3.1, ctsa-2, endu-1, bcmo-2,
sulp-8, ugt-25, srp-6, cyp-35A2

Set: heme binding (GO:0020037)
